Gene list: Morphine-3-glucuronide
Species: Homo sapiens
Database: Enrichr library Metabolomics Workbench Metabolites 2022
Set type: enzymes and proteins linked to a metabolite
Resource: https://www.metabolomicsworkbench.org/

Genes (17):
UGT1A10, UGT1A3, UGT1A4, UGT1A5, UGT1A6, UGT1A7, UGT1A8, UGT1A9, UGT2A1, UGT2A2, UGT2B10, UGT2B11, UGT2B15, UGT2B17, UGT2B28, UGT2B4, UGT2B7
